# glutathione specific gamma-glutamylcyclotransferase activity

Organism: Saccharomyces cerevisiae S288C
Source: Gene Ontology annotations
Aspect: molecular function
Evidence codes: EXP inferred from experiment; IBA biological aspect of ancestor; IEA electronic annotation

Catalysis of the reaction: glutathione = 5-oxoproline + L-cysteinylglycine.

Genes annotated directly (1):
- GCG1 (gamma-glutamylcyclotransferase): enables, EXP PMID:23070364; IEA; IBA

Identifier: GO:0061928
Parent terms: is a amidine-lyase activity
